Organism: Homo sapiens
Source: DisGeNET, curated associations
Class: Neoplastic Process

Associated genes (18):
- KRAS (KRas proto-oncogene, GTPase): score 0.64; CGI, CTD; 4 papers
- TP53 (tumor protein p53): score 0.60; CTD; 1 papers
- KDR (kinase insert domain receptor): score 0.59; CGI, CTD; 1 papers
- PLCG1 (phospholipase C gamma 1): score 0.55; CGI, CTD; 1 papers
- PTPRB (protein tyrosine phosphatase receptor type B): score 0.54; CGI, CTD; 1 papers
- MYC (MYC proto-oncogene, bHLH transcription factor): score 0.40; CTD; 1 papers
- VEGFA (vascular endothelial growth factor A): score 0.40; CTD; 1 papers
- VEGFC (vascular endothelial growth factor C): score 0.40; CTD; 1 papers
- HRAS (HRas proto-oncogene, GTPase): score 0.35; CTD; 1 papers
- GJA4 (gap junction protein alpha 4): score 0.32; CTD; 1 papers
- CTNNB1 (catenin beta 1): score 0.31; CTD; 1 papers
- FLT1 (fms related receptor tyrosine kinase 1): score 0.31; CTD; 1 papers
- TEK (TEK receptor tyrosine kinase): score 0.31; CTD; 1 papers
- COL18A1 (collagen type XVIII alpha 1 chain): score 0.31; CTD; 1 papers
- ANGPT2 (angiopoietin 2): score 0.30; CTD; 1 papers
- CCND1 (cyclin D1): score 0.30; CTD; 1 papers
- CSF3 (colony stimulating factor 3): score 0.30; CTD; 1 papers
- JUN (Jun proto-oncogene, AP-1 transcription factor subunit): score 0.30; CTD; 1 papers

Disease: Hemangiosarcoma
UMLS: C0018923
